Organism: Mus musculus
Source: MSigDB 2026.2.Mm, GO molecular function

Members (60):
Mocs1, Tyw1, Fdx1, Fdx2, Rfesd, Nthl1, Iscu, Nubp2, Gstp3, AK157302, Cmah, Cisd2, Exo5, Bola2, Gsta3, Polr3f, Nfu1, Isca1, Dph2, Cdk5rap1, Aox4, Rsad1, Gsta2, Gsta1, Cisd1,
Aox3, Cisd3, Gstp1, Ndufs1, Nubpl, Ndufs7, Elp3, Cdkal1, Xdh, Ireb2, Rtel1, Gstp2, Aco1, Aifm3, Rsad2, Fxn, Sdhb, Etfdh, Uqcrfs1, Dph1, Mutyh, Mettl17, Dpyd, Ndufv1, Aox2,
Aco2, Nubp1, Aox1, Prim2, Ndufs8, Ciapin1, Isca2, Lias, Gsta5, Slc25a39

Gene list: GOMF_METAL_CLUSTER_BINDING
metal cluster binding
Exact source: GO:0051540
